DNA polymerase processivity factor activity
Caenorhabditis elegans, Gene Ontology annotations

An enzyme regulator activity that increases the processivity of polymerization by DNA polymerase, by allowing the polymerase to move rapidly along DNA while remaining topologically bound to it.

Identifier: GO:0030337
Synonyms: processivity clamp
Parent terms: is a enzyme activator activity
Aspect: molecular function
Evidence codes: IBA biological aspect of ancestor; IEA electronic annotation; NAS non-traceable author statement

Genes annotated directly (1):
- pcn-1 (Proliferating cell nuclear antigen): enables, IEA; IBA

Complexes and other annotated entities (1):
- PCNA homotrimer: enables, NAS PMID:22091407
